Abnormal columella morphology
Homo sapiens, Human Phenotype Ontology gene annotations

A structural abnormality of the columella.

Identifier: HP:0009929
Synonyms: Abnormality of the columella; Anomaly of the columella
Parent terms: is a Abnormal external nose morphology
Child terms with annotated genes: Short columella (36); Low hanging columella (68); Broad columella (15); Low insertion of columella (8)

Genes with this phenotype in their diseases (2):
- SCARF2 (scavenger receptor class F member 2): Van den Ende-Gupta syndrome (ORPHA:2460, occasional)
- LRRC7 (leucine rich repeat containing 7): autosomal dominant intellectual developmental disorder 77 (OMIM:621415, 1/1)

Further genes annotated to more specific terms (116):
- ACTB (actin beta)
- ACTG1 (actin gamma 1)
- AFF3 (ALF transcription elongation factor 3)
- AHDC1 (AT-hook DNA binding motif containing 1)
- AIMP2 (aminoacyl tRNA synthetase complex interacting multifunctional protein 2)
- ALG9 (ALG9 alpha-1,2-mannosyltransferase)
- ALX3 (ALX homeobox 3)
- ALX4 (ALX homeobox 4)
- ARSL (arylsulfatase L)
- ASXL3 (ASXL transcriptional regulator 3)
- ATN1 (atrophin 1)
- ATP6V1E1 (ATPase H+ transporting V1 subunit E1)
- B3GLCT (beta 3-glucosyltransferase)
- BICRA (BRD4 interacting chromatin remodeling complex associated protein)
- BORCS8 (BLOC-1 related complex subunit 8)
- CAPN15 (calpain 15)
- CAPRIN1 (cell cycle associated protein 1)
- CDC42BPB (CDC42 binding protein kinase beta)
- CDH11 (cadherin 11)
- CDK4 (cyclin dependent kinase 4)
- CENPF (centromere protein F)
- CEP295 (centrosomal protein 295)
- CHST14 (carbohydrate sulfotransferase 14)
- CKAP2L (cytoskeleton associated protein 2L)
- CLCN3 (Cl-/H+ antiporter 3)
- CLP1 (cleavage factor polyribonucleotide kinase subunit 1)
- CNTNAP2 (contactin associated protein 2)
- CREBBP (CREB binding lysine acetyltransferase)
- CTCF (CCCTC-binding factor)
- CTNNB1 (catenin beta 1)
- CWC27 (CWC27 spliceosome associated cyclophilin)
- DNMT3A (DNA methyltransferase 3 alpha)
- EDEM3 (ER degradation enhancing alpha-mannosidase like protein 3)
- ELFN1 (extracellular leucine rich repeat and fibronectin type III domain containing 1)
- EP300 (EP300 lysine acetyltransferase)
- ERF (ETS2 repressor factor)
- EXOSC2 (exosome component 2)
- FEM1B (fem-1 homolog B)
- FILIP1 (filamin A interacting protein 1)
- FLI1 (Fli-1 proto-oncogene, ETS transcription factor)
- GJA1 (gap junction protein alpha 1)
- GJA5 (gap junction protein alpha 5)
- GJA8 (gap junction protein alpha 8)
- H3-3B (H3.3 histone B)
- H4C5 (H4 clustered histone 5)
- HDAC4 (histone deacetylase 4)
- HIVEP2 (HIVEP zinc finger 2)
- HNRNPH2 (heterogeneous nuclear ribonucleoprotein H2)
- HNRNPR (heterogeneous nuclear ribonucleoprotein R)
- ITCH (itchy E3 ubiquitin protein ligase)
- KAT6A (lysine acetyltransferase 6A)
- KCNH1 (potassium voltage-gated channel subfamily H member 1)
- KCTD1 (potassium channel tetramerization domain containing 1)
- KDM3B (lysine demethylase 3B)
- KDM5B (lysine demethylase 5B)
- KDM6A (lysine demethylase 6A)
- KICS2 (KICSTOR subunit 2)
- KMT2A (lysine methyltransferase 2A)
- KMT2D (lysine methyltransferase 2D)
- KMT5B (lysine methyltransferase 5B)
- KNL1 (kinetochore scaffold 1)
- LIFR (LIF receptor subunit alpha)
- LMBR1 (limb development membrane protein 1)
- MAB21L1 (mab-21 like 1)
- MADD (MAP kinase activating death domain)
- MAN2C1 (mannosidase alpha class 2C member 1)
- MBD5 (methyl-CpG binding domain protein 5)
- MED16 (mediator complex subunit 16)
- MGAT2 (alpha-1,6-mannosyl-glycoprotein 2-beta-N-acetylglucosaminyltransferase)
- NAA10 (N-alpha-acetyltransferase 10, NatA catalytic subunit)
- NALCN (sodium leak channel, non-selective)
- NOG (noggin)
- NOS3 (nitric oxide synthase 3)
- PCDHGC4 (protocadherin gamma subfamily C, 4)
- PIK3C2A (phosphatidylinositol-4-phosphate 3-kinase catalytic subunit type 2 alpha)
- POC1A (POC1 centriolar protein A)
- PPP1R21 (protein phosphatase 1 regulatory subunit 21)
- PPP2R3C (protein phosphatase 2 regulatory subunit B''gamma)
- PQBP1 (polyglutamine binding protein 1)
- PSMD12 (proteasome 26S subunit, non-ATPase 12)
- PUM1 (pumilio RNA binding family member 1)
- RAC1 (Rac family small GTPase 1)
- RBSN (rabenosyn, RAB effector)
- RDH11 (retinol dehydrogenase 11)
- RHOBTB2 (Rho related BTB domain containing 2)
- RNU4-2 (RNA, U4 small nuclear 2)
- RPS6KA3 (ribosomal protein S6 kinase A3)
- RYR1 (ryanodine receptor 1)
- SCNM1 (sodium channel modifier 1)
- SEPHS1 (selenophosphate synthetase 1)
- SETD2 (SET domain containing 2, histone lysine methyltransferase)
- SHH (sonic hedgehog signaling molecule)
- SMARCA2 (SWI/SNF related BAF chromatin remodeling complex subunit ATPase 2)
- SMG9 (SMG9 nonsense mediated mRNA decay factor)
- SOX11 (SRY-box transcription factor 11)
- SRCAP (Snf2 related CREBBP activator protein)
- TAF4 (TATA-box binding protein associated factor 4)
- TAF6 (TATA-box binding protein associated factor 6)
- TBCD (tubulin folding cofactor D)
- TEFM (transcription elongation factor, mitochondrial)
- TGDS (TDP-glucose 4,6-dehydratase)
- THOC2 (THO complex subunit 2)
- THOC6 (THO complex subunit 6)
- THUMPD1 (THUMP domain 1 NAT10 acetyltransferase adaptor)
- TOP2B (DNA topoisomerase II beta)
- TRIO (trio Rho guanine nucleotide exchange factor)
- TRIP12 (thyroid hormone receptor interactor 12)
- TSHZ3 (teashirt zinc finger homeobox 3)
- TSPEAR (thrombospondin type laminin G domain and EAR repeats)
- TWIST1 (twist family bHLH transcription factor 1)
- UBE2A (ubiquitin conjugating enzyme E2 A)
- ZEB2 (zinc finger E-box binding homeobox 2)
- ZFX (zinc finger protein X-linked)
- ZMIZ1 (zinc finger MIZ-type containing 1)
- ZNF148 (zinc finger protein 148)
- ZSWIM6 (zinc finger SWIM-type containing 6)
